GO term: plasma membrane to endosome transport
Species: Drosophila melanogaster
Database: Gene Ontology annotations
Description: Transport of a vesicle from the plasma membrane to the endosome.
Identifier: GO:0048227
Parent terms: is a vesicle-mediated transport
Aspect: biological process
Evidence codes: IMP mutant phenotype

Genes annotated directly (5):
- Rab35 (Rab35): involved in, IMP PMID:28883443
- Rbsn-5 (Rabenosyn-5): involved in, IMP PMID:18685079
- Vps45 (Vacuolar protein sorting 45): involved in, IMP PMID:18685079
- Syx7 (Syntaxin 7): involved in, IMP PMID:18685079
- Rab5 (Rab5): involved in, IMP PMID:18685079
